# cAMP response element binding (GO:0035497)

Organism: Mus musculus
Source: miEAA, GO Annotations indirect mature

microRNAs (78):
- mmu-let-7a-5p
- mmu-miR-10a-3p
- mmu-miR-1190
- mmu-miR-1192
- mmu-miR-1195
- mmu-miR-1199-5p
- mmu-miR-122-5p
- mmu-miR-125b-5p
- mmu-miR-1264-3p
- mmu-miR-129-1-3p
- mmu-miR-129-2-3p
- mmu-miR-129-5p
- mmu-miR-134-5p
- mmu-miR-138-5p
- mmu-miR-15a-5p
- mmu-miR-15b-5p
- mmu-miR-16-5p
- mmu-miR-17-5p
- mmu-miR-181a-5p
- mmu-miR-1907
- mmu-miR-1912-3p
- mmu-miR-1941-3p
- mmu-miR-195a-5p
- mmu-miR-1968-5p
- mmu-miR-196a-5p
- mmu-miR-19b-3p
- mmu-miR-1b-5p
- mmu-miR-200b-3p
- mmu-miR-200c-3p
- mmu-miR-26a-5p
- mmu-miR-27a-5p
- mmu-miR-297b-3p
- mmu-miR-301b-3p
- mmu-miR-3064-5p
- mmu-miR-3065-5p
- mmu-miR-3067-5p
- mmu-miR-3085-3p
- mmu-miR-3087-3p
- mmu-miR-3089-5p
- mmu-miR-322-5p
- mmu-miR-323-3p
- mmu-miR-329-3p
- mmu-miR-33-5p
- mmu-miR-340-5p
- mmu-miR-342-3p
- mmu-miR-3473c
- mmu-miR-362-3p
- mmu-miR-377-3p
- mmu-miR-380-3p
- mmu-miR-425-5p
- mmu-miR-451a
- mmu-miR-466a-3p
- mmu-miR-466d-3p
- mmu-miR-466e-3p
- mmu-miR-466f-3p
- mmu-miR-466g
- mmu-miR-466l-3p
- mmu-miR-466m-3p
- mmu-miR-466n-3p
- mmu-miR-466o-3p
- mmu-miR-466q
- mmu-miR-467f
- mmu-miR-467g
- mmu-miR-495-3p
- mmu-miR-497a-5p
- mmu-miR-503-5p
- mmu-miR-5125
- mmu-miR-669c-3p
- mmu-miR-669f-3p
- mmu-miR-669m-3p
- mmu-miR-6901-3p
- mmu-miR-6940-3p
- mmu-miR-709
- mmu-miR-758-3p
- mmu-miR-7685-5p
- mmu-miR-7a-5p
- mmu-miR-7b-5p
- mmu-miR-9-5p
